Organism: Homo sapiens
Source: miEAA, miRTarBase mature

microRNAs (1):
hsa-miR-183-5p

microRNA set: AANAT
